Set: aggressiveness
Species: Homo sapiens
Database: Harmonizome dataset GeneRIF Biological Term Annotations
Set type: biological term
Association: gene-biological term associations from literature-supported statements describing functions of genes
Measurement: association by literature curation

Genes (374):
ABCA5, ABCC1, ABCC4, ACHE, ACVR1B, ADAM12, ADAM9, ADGRE5, AGER, AKT1, ALCAM, ALDH1A1, ANXA1, APEX1, APOC1, APOE, AR, ASCL1, ASPM, ASS1, ATR, BAK1, BAMBI, BCAR4, BCL2,
BCL2L2, BDNF, BECN1, BIRC5, BMAL2, BRAF, BRCA1, BRCA2, BSG, BTD, CADM1, CAPN1, CAPN2, CAPN3, CAV1, CCL20, CCN1, CCN4, CCN5, CCN6, CCND1, CCND3, CCNE1, CCR3, CCR6,
CCR7, CD226, CD24, CD44, CDC25C, CDH1, CDH2, CDH3, CDK4, CDKN1B, CDKN2A, CDKN2B, CFLAR, CHD8, CHI3L1, CHKA, CITED2, CKS1B, CKS2, CLDN4, CLDN7, CLIC1, CLU, COL11A1, COX5A,
CRP, CTTN, CUL3, CXCL16, CXCL9, CXCR4, CYLD, CYP1A1, CYP1B1, CYP3A5, DAXX, DCX, DKK3, DLX4, DPEP1, E2F1, EBAG9, EGFR, EGLN2, EGLN3, EIF5A2, ELAVL1, ENO2, ENPP2, EPAS1,
EPCAM, ERBB2, ERG, ESRRA, EZH2, EZR, F3, FABP3, FASN, FER, FGF19, FGF2, FGFR4, FGL2, FHIT, FLNA, FLT3, FLT4, FN1, FOXA1, FOXD3, FOXM1, FOXQ1, FRZB, FSCN1,
FSCN2, FXYD5, GALNT3, GDF9, GFRA1, GJA1, GMNN, GOLPH3, GPR55, GSK3B, GSTP1, HBEGF, HDAC1, HGF, HIF1A, HIF1AN, HK2, HLA-G, HMGA2, HMMR, HNRNPC, HPCX, HPSE, HPSE2, HRAS,
HSD17B2, HSD3B2, HSP90AA1, HSP90AB1, HSPA5, HSPB8, HSPBP1, HSPH1, ID2, IDH1, IGF1, IGF1R, IGF2BP3, IGFBP3, IL10, IL17A, IL18, IL2RA, IL6, INHBA, ITGA9, ITGB1, ITGB3, ITGB4, ITPR3,
JAM3, JMJD6, JUN, KHDRBS1, KLHDC8A, KLK11, KLK12, KLK13, KLK14, KLK5, KLK6, KLRG2, KPNA2, KRAS, KRT18, KRT19, KRT8, LAMC2, LEP, LEPQTL1, LEPR, LGALS1, LGALS3, LGMN, LIN28A,
LPAR1, LPAR2, LPAR3, MACC1, MAOA, MCM3, MCM7, MDM2, MGLL, MGMT, MIR126, MIR128-1, MIR128-2, MIR146A, MIR150, MIR182, MIR183, MIR200B, MIR21, MIR23B, MIR25, MIR26A1, MIR661, MIR9-1, MIR93,
MKI67, MLH1, MLXIP, MME, MMP13, MMP2, MMP7, MMP9, MSH2, MSR1, MT-ND1, MTA1, MTDH, MUC1, MUTYH, MYB, MYCN, MYO10, NCAM1, NCOR2, NES, NFKB1, NGF, NGFR, NOS2,
NOTCH1, NR1I2, NRG2, NTRK1, NUMB, NUP88, PABPN1, PARD3, PCA3, PCNA, PDCD4, PDGFC, PDHA1, PDPN, PEBP1, PGR, PIK3CA, PIN1, PKM, PLAUR, PLD2, PODXL, POSTN, POU3F2, PREP,
PRKD1, PROM1, PRUNE1, PRUNE2, PTCH1, PTEN, PTGS2, PTK2, PTOV1, PTP4A3, PTPN13, PTTG1, PXN, RAB25, RAC3, RAD51, RASSF1, RBM3, RBM38, RELA, RELN, RET, RNASEL, RSF1, RUNX2,
S100A11, S100A4, S100A8, S100A9, S100P, SATB1, SDC1, SDHB, SEL1L, SERPINB3, SERPINB5, SERPINE1, SFRP1, SGPL1, SKP2, SLC12A6, SLC2A1, SLC39A10, SLC5A8, SNAI1, SNX1, SOCS1, SOCS3, SOD2, SP1,
SP3, SPARCL1, SPINK7, SPP1, SPTAN1, SRC, STC1, STK39, STMN1, SUMO1, TERT, TFF3, TGFA, TGFB1, TGFBR2, TGM2, THBD, THBS1, THOC1, TLR3, TLR4, TLR9, TMPRSS2, TMPRSS6, TNF,
TNFRSF6B, TNFSF13, TNFSF15, TOP2A, TP53, TP53BP1, TP63, TSPO, TUBB2B, TWIST1, UCHL1, UGT8, VEGFA, VEGFC, WFDC2, WIF1, WNT5A, WT1, WWOX, XDH, XRCC1, YBX1, ZAP70, ZEB2
